Relations of Homo sapiens PRG3 in curated interaction databases, through Pathway Commons

PRG3 interacts with ABHD17B (IntAct/BioGRID) [PMID 28514442, 33961781]; ADAMTS7 (BioGRID) [PMID 33961781]; ARMC8 (IntAct/BioGRID) [PMID 28514442, 33961781]; ARSK (IntAct/BioGRID) [PMID 28514442]; ATP12A (IntAct/BioGRID) [PMID 28514442, 33961781]; B4GALT3 (BioGRID) [PMID 33961781]; BMP7 (BioGRID) [PMID 33961781]; COL6A1 (BioGRID) [PMID 33961781]; COL6A2 (BioGRID) [PMID 33961781]; CRYBB3 (BioGRID) [PMID 33961781]; EOGT (IntAct/BioGRID) [PMID 28514442, 33961781]; EXT2 (BioGRID) [PMID 33961781]; FBN2 (IntAct/BioGRID) [PMID 28514442, 33961781]; FRAS1 (IntAct/BioGRID) [PMID 28514442, 33961781]; FSTL1 (IntAct/BioGRID) [PMID 28514442]; FUT11 (IntAct/BioGRID) [PMID 28514442, 33961781]; GALNS (IntAct/BioGRID) [PMID 28514442, 33961781]; GDF15 (BioGRID) [PMID 33961781]; GID4 (IntAct/BioGRID) [PMID 28514442, 33961781]; GID8 (IntAct/BioGRID) [PMID 28514442, 33961781]; IL17RA (IntAct/BioGRID) [PMID 28514442, 33961781]; ITGB5 (IntAct/BioGRID) [PMID 28514442]; LAMB3 (BioGRID) [PMID 33961781]; LDLR (IntAct/BioGRID) [PMID 28514442, 33961781]; LRP6 (BioGRID) [PMID 33961781].
PRG3 interacts with MAEA (IntAct/BioGRID) [PMID 28514442, 33961781]; METRNL (BioGRID) [PMID 33961781]; MGRN1 (BioGRID) [PMID 33961781]; MKLN1 (IntAct/BioGRID) [PMID 28514442, 33961781]; NAGLU (IntAct/BioGRID) [PMID 28514442]; NMU (BioGRID) [PMID 33961781]; NOTCH2 (BioGRID) [PMID 33961781]; PCSK5 (IntAct/BioGRID) [PMID 28514442, 33961781]; PCSK9 (BioGRID) [PMID 33961781]; POGLUT1 (IntAct/BioGRID) [PMID 28514442, 33961781]; POGLUT2 (BioGRID) [PMID 33961781]; RANBP10 (IntAct/BioGRID) [PMID 28514442, 33961781]; RANBP9 (IntAct/BioGRID) [PMID 28514442, 33961781]; RMND5A (IntAct/BioGRID) [PMID 28514442, 33961781]; RMND5B (IntAct/BioGRID) [PMID 28514442, 33961781]; SLIT2 (IntAct/BioGRID) [PMID 28514442, 33961781]; TUBA4A (IntAct/BioGRID) [PMID 28514442]; TUBB3 (IntAct/BioGRID) [PMID 28514442, 33961781]; TXNDC16 (IntAct/BioGRID) [PMID 28514442, 33961781]; VGF (BioGRID) [PMID 33961781]; WDR26 (IntAct/BioGRID) [PMID 28514442, 33961781]; ZMYND19 (IntAct/BioGRID) [PMID 28514442, 33961781]; ZNF324 (IntAct/BioGRID) [PMID 28514442, 33961781].